NR4A1 (nuclear receptor subfamily 4 group A member 1)
Homo sapiens, ChEA3 tissue library, muscle

Content: genes co-expressed with the factor in samples of this tissue

Co-expressed genes (300):
NR4A2 BTG2 CSRNP1 ZFP36 DUSP1 FOS ARID5A JUNB DUSP2 NR4A3 FOSB KLF2 SLC25A25 DOC2B NPIPB3 BHLHE40 RHOB DENND3 SOCS3 PPP1R27 IRF1 NPIPB5 AVPR1A APOLD1 IQCN
RELT CX3CL1 ACKR1 EGR1 MUC20 MT1JP GDNF C11orf96 ITPKB JUND DIP2C-AS1 ZNF331 SMTN ETS2 NPIPB4 PER1 CYP4F12 PNRC1 SLC19A2 NOS3 ANO1 SYNM RNF122 MIDEAS MPZL2
RP11-392A14.9 EGR3 OTUD1 FAM107A EVA1C MYO18A SLCO4A1 SEMA4A DUSP8 MKNK1 CYTH1 JUN KLF10 ELL RGS1 GADD45B FXYD2 TNS1 TMEM184A TNFRSF1B SORBS1 USP36 SELE PHYKPL CLEC1A
MYO15B NCF1C SPNS2 ARHGAP27 TRIB1 SLCO2B1 TYMP SH3TC1 NFATC1 PER2 FAM131A INPP5D PKD1P6 PLEKHG1 GPRASP1 SIK3 HMCN2 ADCY4 MIDN ARHGEF7 STARD9 CD93 NCF4 CHRDL2 CEBPD
ZCCHC2 GNA15 PIM3 MMRN2 ATF3 SNRK LMOD1 KLF6 SYNPO2 GIMAP5 CIMAP1B SPARCL1 HSD11B2 RP11-231C14.4 TACR2 MAFB ZFAND5 MLXIP MYH11 RP11-631M6.3 DLL4 BAG3 NFATC2 DGKD SMG1P1
NBEAL2 USP2 AOC4P TATDN1P1 HCLS1 NT5DC3 TPPP STEAP4 MAP3K14 C8G MAFF CICP14 TMEM63A IER2 KCNMA1 DPEP2 TTC23 IL3RA FOXP2 GJA4 MECP2 RASD1 GPR17 IL6R FGD3
APOBR MARK2P8 CYTH4 PRKCB RP11-295B17.6 PDZRN4 ZNF276 DNAJB5 ICAM2 FOXK2 NFKBIA KSR1 SLC22A5 FBXO31 FCGR2B PRKCE GRIK3 RASGEF1B CES3 PITX1 RP11-309L24.4 PCP4L1 ZNF442 C5AR1 RHCG
HSPA1A MPV17L KLF4 GRIP2 KLHL21 CLMN ESAM NCF1 ERG RALGDS MKNK2 RAMP3 DGAT1 ABRA MOB3B P2RY8 ECHDC2 GTF2IRD1 TBC1D1 DIPK2B ADGRG1 CTD-3088G3.8 MOB3C KIAA0040 LGI4
NFIA DNAJA4 LPP KDM6B GTF2IP20 AOC3 KCP C3orf70 RHOU IRF2BP2 ARID1B GLP2R JAML BCL6 LHCGR SEC14L1 CDH23 UBXN10 POU6F1 HSF4 ALS2CL CARINH AFG3L1P LONRF3 RASGRF2
ACTG2 GOLGA7B AC255361.1 MCF2L KLK1 SOX7 RAPGEF3 ANKRD9 HLF CEBPB KCNN3 C9orf72 STAT5B PLVAP BCL6B CRY2 MEOX1 FCGR3B AP000347.2 ZNF354B HSPB8 TAL1 WFDC2 PILRB LONRF2
GPR132 ARIH1 N4BP2L1 LONRF1 SEMA3G OSM UBE2L2 ALOX5 RREB1 WNT9A TMEM273 DNHD1 MEF2D KLF9 SCARF1 SEMA4D CD74 ATXN7 SNN FOSL2 LRRTM2 MAFA P2RY2 KCNT1 ELMO1
RP11-690G19.4 KLK15 PLBD1 AK3P5 MAFK PLA2G2F C1orf162 SLC38A3 HLA-DQB1 THRB KLF15 ATG16L2 MYO1F AGAP6 MBP LRIG1 GPR183 ASB2 STAB1 TUBA4A TPSAB1 MAU2 ZDHHC11B NPIPA1 RPTOR
